microRNA set: Human cytomegalovirus infection (part 2 of 2)
Species: Homo sapiens
Database: miEAA, KEGG mature

microRNAs, continued:
hsa-miR-17-3p, hsa-miR-6823-5p, hsa-miR-17-5p, hsa-miR-4735-3p, hsa-miR-5088-3p, hsa-miR-371b-3p, hsa-miR-485-5p, hsa-miR-4436b-5p, hsa-miR-10b-5p, hsa-miR-4665-5p, hsa-miR-4667-5p, hsa-miR-3165, hsa-miR-6787-3p, hsa-miR-192-3p, hsa-miR-4756-5p, hsa-miR-5186, hsa-miR-129-2-3p, hsa-miR-548o-5p, hsa-miR-338-3p, hsa-miR-620, hsa-miR-548l, hsa-miR-4638-5p, hsa-miR-210-3p, hsa-miR-1-5p, hsa-miR-100-5p,
hsa-miR-3149, hsa-let-7c-3p, hsa-miR-5571-3p, hsa-miR-1266-3p, hsa-miR-4491, hsa-miR-3689c, hsa-miR-483-3p, hsa-miR-1306-5p, hsa-miR-507, hsa-miR-6745, hsa-miR-5704, hsa-miR-4654, hsa-miR-10a-5p, hsa-miR-5787, hsa-miR-4720-5p, hsa-miR-542-5p, hsa-miR-3127-3p, hsa-miR-4741, hsa-miR-6811-3p, hsa-miR-6807-5p, hsa-miR-3913-3p, hsa-miR-3921, hsa-miR-4317, hsa-miR-6733-5p, hsa-miR-135b-3p,
hsa-miR-3173-3p, hsa-miR-761, hsa-miR-4276, hsa-miR-7108-5p, hsa-miR-6852-5p, hsa-miR-7109-3p, hsa-miR-212-5p, hsa-miR-4454, hsa-miR-4700-3p, hsa-miR-641, hsa-miR-581, hsa-miR-936, hsa-miR-18b-3p, hsa-miR-195-3p, hsa-miR-6753-5p, hsa-miR-378f, hsa-miR-4311, hsa-miR-373-5p, hsa-miR-940, hsa-miR-520e-3p, hsa-let-7e-5p, hsa-miR-299-3p, hsa-let-7b-3p, hsa-miR-4263, hsa-miR-127-5p,
hsa-miR-599, hsa-miR-572, hsa-miR-6782-3p, hsa-miR-3646, hsa-miR-4448, hsa-miR-4477a, hsa-miR-203a-5p, hsa-miR-4269, hsa-miR-124-5p, hsa-miR-449a, hsa-miR-3189-3p, hsa-miR-3160-5p, hsa-miR-6856-5p, hsa-miR-4527, hsa-miR-4708-5p, hsa-miR-4504, hsa-miR-107, hsa-miR-4653-3p, hsa-miR-518c-5p, hsa-miR-217-5p, hsa-miR-372-5p, hsa-miR-3161, hsa-miR-6762-5p, hsa-miR-876-5p, hsa-miR-215-5p,
hsa-miR-877-5p, hsa-miR-3927-5p, hsa-miR-6890-5p, hsa-miR-518f-5p, hsa-miR-410-5p, hsa-miR-450b-5p, hsa-miR-4279, hsa-miR-3941, hsa-miR-128-3p, hsa-miR-6124, hsa-miR-3192-5p, hsa-miR-6836-5p, hsa-miR-132-3p, hsa-miR-621, hsa-miR-4297, hsa-miR-548ae-5p, hsa-miR-568, hsa-miR-5692b, hsa-miR-1914-3p, hsa-miR-8087, hsa-miR-3667-3p, hsa-miR-5579-3p, hsa-miR-3662, hsa-miR-4778-5p, hsa-miR-625-3p,
hsa-miR-4753-3p, hsa-miR-4649-5p, hsa-miR-95-5p, hsa-miR-6819-3p, hsa-miR-548h-3p, hsa-miR-450a-1-3p, hsa-miR-3180-3p, hsa-miR-4720-3p, hsa-miR-4804-3p, hsa-miR-548m, hsa-miR-126-5p, hsa-miR-4724-5p, hsa-miR-6813-5p, hsa-miR-3143, hsa-miR-5587-5p, hsa-miR-326, hsa-miR-4651, hsa-miR-4282, hsa-miR-6758-3p, hsa-miR-525-5p, hsa-miR-4474-3p, hsa-miR-4697-5p, hsa-miR-4428, hsa-miR-671-5p, hsa-miR-365b-3p,
hsa-miR-509-3p, hsa-miR-7152-3p, hsa-miR-517c-3p, hsa-miR-483-5p, hsa-miR-1268a, hsa-miR-4316, hsa-miR-151b, hsa-miR-633, hsa-miR-20b-5p, hsa-miR-3199, hsa-miR-6089, hsa-miR-548az-5p, hsa-miR-1207-3p, hsa-miR-6795-5p, hsa-miR-501-5p, hsa-miR-615-3p, hsa-miR-543, hsa-miR-4749-3p, hsa-miR-365a-3p, hsa-miR-7114-3p, hsa-let-7a-3p, hsa-miR-191-5p, hsa-miR-3190-5p, hsa-miR-654-5p, hsa-miR-1249-5p,
hsa-miR-125b-1-3p, hsa-miR-376a-5p, hsa-miR-642b-3p, hsa-miR-4735-5p, hsa-miR-10a-3p, hsa-miR-4480, hsa-miR-6083, hsa-miR-2276-3p, hsa-miR-590-3p, hsa-miR-219a-2-3p, hsa-miR-7-5p, hsa-miR-636, hsa-miR-519d-3p, hsa-miR-3116, hsa-miR-518c-3p, hsa-miR-4732-3p, hsa-miR-221-5p, hsa-miR-374c-3p, hsa-miR-1297, hsa-miR-4646-5p, hsa-miR-449b-3p, hsa-miR-519c-3p, hsa-miR-1257, hsa-miR-4639-5p, hsa-miR-181a-5p,
hsa-miR-331-3p, hsa-miR-6817-3p, hsa-miR-5572, hsa-miR-181d-5p, hsa-miR-4749-5p, hsa-miR-7110-3p, hsa-miR-138-5p, hsa-miR-3605-5p, hsa-miR-18a-3p, hsa-miR-4760-5p, hsa-miR-1258, hsa-miR-5585-3p, hsa-miR-758-3p, hsa-miR-548k, hsa-miR-346, hsa-miR-642b-5p, hsa-miR-625-5p, hsa-miR-8062, hsa-miR-5190, hsa-miR-548g-5p, hsa-miR-498-5p, hsa-miR-873-5p, hsa-miR-6871-3p, hsa-miR-3142, hsa-miR-211-3p,
hsa-miR-4478, hsa-miR-34a-3p, hsa-miR-6833-3p, hsa-miR-6511a-5p, hsa-miR-6086, hsa-miR-5197-5p, hsa-miR-3686, hsa-miR-548as-5p, hsa-miR-488-5p, hsa-miR-4717-3p, hsa-miR-4472, hsa-miR-6077, hsa-miR-4691-5p, hsa-miR-6873-3p, hsa-miR-4643, hsa-miR-6503-5p, hsa-miR-3616-5p, hsa-miR-767-3p, hsa-miR-200b-3p, hsa-miR-526b-3p, hsa-miR-8063, hsa-miR-605-3p, hsa-miR-1288-5p, hsa-miR-6728-5p, hsa-miR-223-3p,
hsa-miR-4795-3p, hsa-miR-4716-5p, hsa-miR-6515-5p, hsa-miR-548v, hsa-miR-514b-3p, hsa-miR-4694-3p, hsa-miR-4458, hsa-miR-1208, hsa-miR-16-2-3p, hsa-miR-4482-5p, hsa-miR-5007-3p, hsa-miR-889-3p, hsa-miR-6891-3p, hsa-miR-4698, hsa-miR-4434, hsa-miR-527, hsa-miR-5698, hsa-miR-4684-5p, hsa-miR-6805-5p, hsa-miR-4633-3p, hsa-miR-7847-3p, hsa-let-7g-5p, hsa-miR-520g-3p, hsa-miR-4666a-5p, hsa-miR-4793-5p,
hsa-miR-4775, hsa-miR-548aa, hsa-miR-6814-5p, hsa-miR-624-5p, hsa-miR-1468-3p, hsa-miR-558, hsa-miR-486-5p, hsa-miR-20a-5p, hsa-miR-23b-3p, hsa-miR-4681, hsa-miR-340-5p, hsa-miR-4659b-3p, hsa-miR-33a-5p, hsa-miR-6848-3p, hsa-miR-6735-3p, hsa-miR-30a-3p, hsa-miR-6889-3p, hsa-miR-9500, hsa-miR-383-3p, hsa-miR-4537, hsa-miR-1250-3p, hsa-miR-3194-5p, hsa-miR-4493, hsa-miR-26a-5p, hsa-miR-668-3p,
hsa-miR-504-3p, hsa-miR-4467, hsa-miR-142-5p, hsa-miR-219a-5p, hsa-miR-6886-3p, hsa-miR-451a, hsa-miR-484, hsa-miR-4289, hsa-miR-7160-5p, hsa-miR-616-5p, hsa-miR-216b-5p, hsa-miR-4507, hsa-miR-4470, hsa-miR-16-1-3p, hsa-miR-6803-3p, hsa-miR-181d-3p, hsa-miR-548x-3p, hsa-miR-4292, hsa-miR-4718, hsa-let-7a-5p, hsa-miR-4281, hsa-miR-762, hsa-miR-585-5p, hsa-miR-510-3p, hsa-miR-3909,
hsa-miR-548j-3p, hsa-miR-648, hsa-miR-4778-3p, hsa-miR-6514-5p, hsa-miR-4642, hsa-miR-27a-5p, hsa-miR-5739, hsa-miR-3162-3p, hsa-miR-885-3p, hsa-miR-6783-5p, hsa-miR-4268, hsa-miR-6764-5p, hsa-miR-6825-5p, hsa-miR-141-5p, hsa-miR-422a, hsa-miR-1283, hsa-miR-760, hsa-miR-6748-5p, hsa-miR-561-5p, hsa-miR-4275, hsa-miR-548n, hsa-miR-1305, hsa-miR-7515, hsa-miR-6759-3p, hsa-miR-4799-5p,
hsa-miR-3155a, hsa-miR-642a-5p, hsa-miR-128-1-5p, hsa-miR-642a-3p, hsa-miR-126-3p, hsa-miR-5010-3p, hsa-miR-8072, hsa-miR-4755-5p, hsa-miR-32-5p, hsa-miR-3155b, hsa-miR-30c-2-3p, hsa-miR-7162-3p, hsa-miR-338-5p, hsa-miR-148b-3p, hsa-miR-3667-5p, hsa-miR-6842-3p, hsa-miR-8064, hsa-miR-548ay-5p, hsa-miR-8082, hsa-miR-7704, hsa-miR-6855-3p, hsa-miR-193b-3p, hsa-miR-7150, hsa-miR-4274, hsa-miR-1307-3p,
hsa-miR-6803-5p, hsa-miR-4722-5p, hsa-miR-4326, hsa-miR-4260, hsa-miR-4490, hsa-miR-133a-5p, hsa-miR-378a-5p, hsa-miR-3943, hsa-miR-1284, hsa-miR-548bb-3p, hsa-miR-6884-3p, hsa-miR-1915-3p, hsa-miR-4753-5p, hsa-miR-520h, hsa-miR-3189-5p, hsa-let-7a-2-3p, hsa-miR-4802-3p, hsa-miR-4779, hsa-miR-6789-3p, hsa-miR-6769b-3p, hsa-miR-508-3p, hsa-miR-301b-5p, hsa-miR-4685-5p, hsa-miR-5091, hsa-miR-502-5p,
hsa-miR-4714-5p, hsa-miR-139-3p, hsa-miR-2682-3p, hsa-miR-593-5p, hsa-miR-515-5p, hsa-miR-1268b, hsa-miR-3613-5p, hsa-miR-4736, hsa-miR-337-3p, hsa-miR-296-3p, hsa-miR-3170, hsa-miR-6857-5p, hsa-miR-30d-3p, hsa-miR-3140-3p, hsa-miR-548ac, hsa-miR-433-3p, hsa-miR-8089, hsa-miR-4433b-5p, hsa-miR-766-3p, hsa-miR-6802-5p, hsa-miR-1273h-3p, hsa-miR-199b-3p, hsa-miR-302b-5p, hsa-miR-4711-3p, hsa-miR-652-3p,
hsa-miR-454-3p, hsa-miR-5691, hsa-miR-3976, hsa-miR-3148, hsa-miR-1290, hsa-miR-4723-5p, hsa-let-7i-5p, hsa-miR-577, hsa-miR-363-5p, hsa-miR-548a-5p, hsa-miR-4540, hsa-miR-6872-3p, hsa-miR-640, hsa-miR-203b-3p, hsa-miR-6867-5p, hsa-miR-6858-5p, hsa-miR-3679-3p, hsa-miR-92a-2-5p, hsa-miR-6868-5p, hsa-miR-1295b-5p, hsa-miR-103b, hsa-miR-597-5p, hsa-miR-4717-5p, hsa-miR-591, hsa-miR-1276,
hsa-miR-4742-5p, hsa-miR-4733-5p, hsa-miR-449b-5p, hsa-miR-6868-3p, hsa-miR-4300, hsa-miR-29b-1-5p, hsa-miR-1293, hsa-miR-411-3p, hsa-miR-101-3p, hsa-miR-3690, hsa-miR-5010-5p, hsa-miR-943, hsa-miR-4712-3p, hsa-miR-3616-3p, hsa-miR-548aj-3p, hsa-miR-5680, hsa-miR-548ap-3p, hsa-miR-1301-3p, hsa-miR-645, hsa-miR-6889-5p, hsa-miR-548at-5p, hsa-miR-4740-3p, hsa-miR-6502-3p, hsa-miR-548d-5p, hsa-miR-4635,
hsa-miR-3130-3p, hsa-miR-4725-5p, hsa-miR-6744-5p, hsa-miR-4693-3p, hsa-miR-4659a-3p, hsa-miR-6879-3p, hsa-miR-6821-5p, hsa-miR-6808-3p, hsa-miR-146a-3p, hsa-miR-6810-5p, hsa-let-7c-5p, hsa-miR-3177-5p, hsa-miR-6133, hsa-miR-4769-5p, hsa-miR-30e-3p, hsa-miR-205-3p, hsa-miR-4644, hsa-miR-574-5p, hsa-miR-454-5p, hsa-miR-6830-5p, hsa-miR-146b-5p, hsa-miR-196b-5p, hsa-miR-3668, hsa-miR-7849-3p, hsa-miR-586,
hsa-miR-3685, hsa-miR-6797-3p, hsa-miR-496, hsa-miR-4666b, hsa-miR-6829-5p, hsa-miR-29c-3p, hsa-miR-25-5p, hsa-miR-1185-1-3p, hsa-miR-5006-5p, hsa-miR-6128, hsa-miR-376c-3p, hsa-miR-6747-5p, hsa-miR-8065, hsa-miR-206, hsa-miR-548ae-3p, hsa-miR-5581-3p, hsa-miR-409-5p, hsa-miR-3972, hsa-miR-6739-5p, hsa-miR-532-3p, hsa-miR-548d-3p, hsa-miR-3140-5p, hsa-miR-1226-3p, hsa-miR-6165, hsa-miR-5582-5p,
hsa-miR-4502, hsa-miR-208b-3p, hsa-miR-3160-3p, hsa-miR-4659b-5p, hsa-miR-6741-3p, hsa-miR-619-3p, hsa-miR-655-5p, hsa-miR-3187-3p, hsa-miR-4295, hsa-miR-4309, hsa-miR-6760-5p, hsa-miR-1237-5p, hsa-miR-19a-5p, hsa-miR-541-5p, hsa-miR-6747-3p, hsa-miR-30c-5p, hsa-miR-548t-5p, hsa-miR-4695-3p, hsa-miR-5581-5p, hsa-miR-185-5p, hsa-miR-378e, hsa-miR-23b-5p, hsa-miR-4465, hsa-miR-4657, hsa-miR-135a-5p,
hsa-miR-658, hsa-miR-548y, hsa-miR-30a-5p, hsa-miR-3135b, hsa-miR-202-5p, hsa-miR-8074, hsa-miR-3674, hsa-miR-3156-3p, hsa-miR-3128, hsa-miR-423-5p, hsa-miR-6088, hsa-miR-1207-5p, hsa-miR-133a-3p, hsa-miR-1275, hsa-miR-3185, hsa-miR-4742-3p, hsa-miR-3613-3p, hsa-miR-142-3p, hsa-miR-383-5p, hsa-miR-4757-3p, hsa-miR-5688, hsa-miR-378b, hsa-miR-513a-5p, hsa-miR-4650-5p, hsa-miR-4255,
hsa-miR-6744-3p, hsa-miR-124-3p, hsa-miR-513c-3p, hsa-miR-3138, hsa-miR-6769b-5p, hsa-miR-455-3p, hsa-miR-4531, hsa-miR-6893-5p, hsa-miR-539-3p, hsa-miR-181b-3p, hsa-miR-1271-5p, hsa-miR-765, hsa-miR-665, hsa-miR-4286, hsa-miR-3621, hsa-miR-4258, hsa-miR-6840-3p, hsa-miR-519d-5p, hsa-miR-3910, hsa-miR-613, hsa-miR-6753-3p, hsa-miR-888-5p, hsa-miR-3918, hsa-miR-18a-5p, hsa-miR-378d,
hsa-miR-130b-3p, hsa-miR-944, hsa-miR-891a-5p, hsa-miR-370-3p, hsa-miR-630, hsa-miR-378g, hsa-miR-3157-3p, hsa-miR-3660, hsa-miR-7154-3p, hsa-miR-4768-3p, hsa-miR-4508, hsa-miR-6777-5p, hsa-miR-6757-3p, hsa-miR-4308, hsa-miR-4773, hsa-miR-4685-3p, hsa-miR-1185-2-3p, hsa-miR-8485, hsa-miR-2113, hsa-miR-3622b-3p, hsa-miR-7157-5p, hsa-miR-6880-5p, hsa-miR-516a-5p, hsa-miR-548au-3p, hsa-miR-6773-3p,
hsa-miR-6884-5p, hsa-miR-501-3p, hsa-miR-128-2-5p, hsa-miR-3678-5p, hsa-miR-302a-3p, hsa-miR-34b-3p, hsa-miR-3936, hsa-miR-27b-3p, hsa-miR-25-3p, hsa-miR-34c-5p, hsa-miR-129-5p, hsa-miR-7854-3p, hsa-miR-1229-3p, hsa-miR-6882-5p, hsa-miR-4652-5p, hsa-miR-548an, hsa-miR-449c-5p, hsa-miR-1343-5p, hsa-miR-769-3p, hsa-miR-4789-5p, hsa-miR-6792-3p, hsa-miR-6853-5p, hsa-miR-4791, hsa-miR-339-5p, hsa-miR-6733-3p,
hsa-miR-181b-5p, hsa-miR-188-5p, hsa-miR-490-3p, hsa-miR-6791-3p, hsa-miR-548au-5p, hsa-miR-193b-5p, hsa-miR-520f-3p, hsa-miR-6811-5p, hsa-miR-4267, hsa-miR-6790-3p, hsa-miR-3960, hsa-miR-3182, hsa-miR-1182, hsa-miR-3619-5p, hsa-miR-3169, hsa-miR-6828-3p, hsa-miR-5571-5p, hsa-miR-3152-3p, hsa-miR-1915-5p, hsa-miR-6815-5p, hsa-miR-4653-5p, hsa-miR-93-3p, hsa-miR-4433a-5p, hsa-miR-6762-3p, hsa-miR-520f-5p,
hsa-miR-4647, hsa-miR-4520-2-3p, hsa-miR-5000-5p, hsa-miR-4256, hsa-miR-6763-5p, hsa-miR-1260a, hsa-miR-3133, hsa-miR-4738-3p, hsa-miR-4497, hsa-miR-6849-3p, hsa-miR-371a-5p, hsa-miR-892b, hsa-miR-6743-5p, hsa-miR-3648, hsa-miR-5591-3p, hsa-miR-6779-5p, hsa-miR-3916, hsa-miR-6765-3p, hsa-miR-24-3p, hsa-miR-378c, hsa-miR-224-5p, hsa-miR-3134, hsa-miR-29a-3p, hsa-miR-5703, hsa-miR-31-5p,
hsa-miR-320d, hsa-miR-4776-3p, hsa-miR-1193, hsa-miR-6763-3p, hsa-miR-106a-3p, hsa-miR-520d-3p, hsa-miR-6865-3p, hsa-miR-4760-3p, hsa-miR-5089-5p, hsa-miR-4284, hsa-miR-644a, hsa-miR-2278, hsa-miR-1224-5p, hsa-miR-155-5p, hsa-miR-593-3p, hsa-miR-514a-5p, hsa-miR-192-5p, hsa-miR-4516, hsa-miR-4420, hsa-miR-660-5p, hsa-miR-136-5p, hsa-miR-23a-5p, hsa-miR-5008-5p, hsa-miR-6882-3p, hsa-miR-296-5p,
hsa-miR-214-5p, hsa-miR-3139, hsa-miR-4649-3p, hsa-miR-4789-3p, hsa-miR-4438, hsa-miR-548ah-5p, hsa-miR-215-3p, hsa-miR-6829-3p, hsa-miR-7110-5p, hsa-miR-3198, hsa-miR-3144-3p, hsa-miR-432-3p, hsa-miR-661, hsa-miR-7156-3p, hsa-miR-20a-3p, hsa-miR-891a-3p, hsa-miR-4763-3p, hsa-miR-3180-5p, hsa-miR-3612, hsa-miR-92b-3p, hsa-miR-5695, hsa-miR-335-3p, hsa-miR-96-5p, hsa-miR-6500-5p, hsa-miR-3929,
hsa-miR-5690, hsa-miR-664b-3p, hsa-miR-135b-5p, hsa-miR-375-3p, hsa-miR-362-3p, hsa-miR-4482-3p, hsa-miR-6828-5p, hsa-miR-1976, hsa-miR-6749-5p, hsa-miR-7152-5p, hsa-miR-4447, hsa-miR-3940-5p, hsa-miR-6771-3p, hsa-miR-328-5p, hsa-miR-3176, hsa-miR-487a-3p, hsa-miR-32-3p, hsa-miR-548z, hsa-miR-7113-5p, hsa-miR-3130-5p, hsa-miR-1825, hsa-miR-570-5p, hsa-miR-187-5p, hsa-miR-3192-3p, hsa-miR-3666,
hsa-miR-6758-5p, hsa-miR-6074, hsa-miR-5685, hsa-miR-6796-3p, hsa-miR-450b-3p, hsa-miR-198, hsa-miR-3162-5p, hsa-miR-1277-3p, hsa-miR-1911-3p, hsa-miR-3163, hsa-miR-4252, hsa-miR-199a-3p, hsa-miR-6501-3p, hsa-miR-8078, hsa-miR-363-3p, hsa-miR-4530, hsa-miR-133b, hsa-miR-33b-5p, hsa-miR-4632-5p, hsa-miR-6752-5p, hsa-miR-3659, hsa-miR-138-2-3p, hsa-miR-548ao-5p, hsa-miR-4327, hsa-miR-380-5p,
hsa-miR-34b-5p, hsa-miR-518e-5p, hsa-miR-6895-3p, hsa-miR-624-3p, hsa-miR-6890-3p, hsa-miR-6881-3p, hsa-miR-548c-5p, hsa-miR-4726-3p, hsa-miR-3158-5p, hsa-miR-7107-5p, hsa-miR-4740-5p, hsa-miR-7-1-3p, hsa-miR-3692-3p, hsa-miR-149-3p, hsa-miR-1287-5p, hsa-miR-7151-3p, hsa-miR-3196, hsa-miR-517a-3p, hsa-miR-3913-5p, hsa-miR-5586-5p, hsa-miR-145-3p, hsa-miR-5197-3p, hsa-miR-5001-3p, hsa-miR-4795-5p, hsa-miR-425-3p,
hsa-miR-28-5p, hsa-miR-548f-3p, hsa-miR-222-3p, hsa-miR-4726-5p, hsa-miR-506-3p, hsa-miR-3137, hsa-miR-6790-5p, hsa-miR-2277-3p, hsa-miR-513b-5p, hsa-miR-7845-5p, hsa-miR-548ap-5p, hsa-miR-4671-3p, hsa-miR-6848-5p, hsa-miR-7112-5p, hsa-miR-4664-5p, hsa-miR-6085, hsa-miR-1238-3p, hsa-miR-6879-5p, hsa-miR-6871-5p, hsa-miR-6769a-3p, hsa-miR-4652-3p, hsa-miR-513a-3p, hsa-miR-7111-3p, hsa-miR-6835-3p, hsa-miR-19b-1-5p,
hsa-miR-4322, hsa-miR-6777-3p, hsa-miR-30e-5p, hsa-miR-6833-5p, hsa-miR-181c-5p, hsa-miR-1181, hsa-miR-218-2-3p, hsa-miR-4314, hsa-miR-6752-3p, hsa-miR-711, hsa-miR-6737-5p, hsa-miR-562, hsa-miR-1236-3p, hsa-miR-3928-3p, hsa-miR-183-5p, hsa-miR-6862-5p, hsa-miR-4538, hsa-miR-8057, hsa-miR-6766-5p, hsa-miR-1537-3p, hsa-miR-7109-5p, hsa-miR-98-5p, hsa-miR-451b, hsa-miR-888-3p, hsa-miR-3619-3p,
hsa-miR-194-5p, hsa-miR-4714-3p, hsa-miR-5187-5p, hsa-miR-122b-3p, hsa-miR-6131, hsa-miR-4488, hsa-miR-4469, hsa-miR-4310, hsa-miR-520c-3p, hsa-miR-4670-3p, hsa-miR-5089-3p, hsa-miR-6778-3p, hsa-miR-196a-5p, hsa-miR-432-5p, hsa-miR-493-3p, hsa-miR-663a, hsa-miR-4758-3p, hsa-miR-4757-5p, hsa-miR-518d-5p, hsa-miR-6732-5p, hsa-miR-6887-3p, hsa-miR-506-5p, hsa-miR-548f-5p, hsa-miR-548i, hsa-miR-603,
hsa-miR-548am-5p, hsa-miR-203a-3p, hsa-miR-323a-5p, hsa-miR-3184-5p, hsa-miR-202-3p, hsa-miR-4520-3p, hsa-miR-3147, hsa-miR-5011-3p, hsa-miR-134-5p, hsa-miR-6793-3p, hsa-miR-6742-3p, hsa-miR-5693, hsa-miR-361-5p, hsa-miR-4463, hsa-miR-3153, hsa-miR-495-3p, hsa-miR-514a-3p, hsa-miR-6736-3p, hsa-miR-6748-3p, hsa-miR-664a-3p, hsa-miR-302c-3p, hsa-miR-6514-3p, hsa-miR-378j, hsa-miR-502-3p, hsa-miR-519a-3p,
hsa-miR-6740-5p, hsa-miR-4770, hsa-miR-4646-3p, hsa-miR-216a-3p, hsa-miR-564, hsa-miR-8055, hsa-miR-1226-5p, hsa-miR-3622b-5p, hsa-miR-99b-3p, hsa-miR-22-3p, hsa-miR-6804-3p, hsa-miR-885-5p, hsa-miR-766-5p, hsa-miR-4524b-3p, hsa-miR-4739, hsa-miR-8061, hsa-miR-3606-5p, hsa-miR-8076, hsa-miR-7159-3p, hsa-miR-5590-5p, hsa-miR-431-5p, hsa-miR-499a-3p, hsa-miR-892c-5p, hsa-miR-219b-3p, hsa-miR-4731-3p,
hsa-miR-3914, hsa-miR-4533, hsa-miR-6860, hsa-miR-512-3p, hsa-miR-211-5p, hsa-miR-890, hsa-miR-4680-5p, hsa-miR-7973, hsa-miR-378h, hsa-miR-6846-3p, hsa-miR-4669, hsa-miR-1304-5p, hsa-miR-4510, hsa-miR-4692, hsa-miR-5093, hsa-miR-6778-5p, hsa-miR-3177-3p, hsa-miR-5681a, hsa-miR-425-5p, hsa-miR-1233-5p, hsa-miR-6765-5p, hsa-miR-4761-5p, hsa-miR-584-5p, hsa-miR-922, hsa-miR-6812-5p,
hsa-miR-6870-5p, hsa-miR-101-5p, hsa-miR-654-3p, hsa-miR-3978, hsa-miR-505-5p, hsa-miR-30c-1-3p, hsa-miR-1255a, hsa-miR-4257, hsa-miR-4455, hsa-miR-4640-5p, hsa-miR-330-3p, hsa-miR-4429, hsa-miR-4254, hsa-miR-4677-3p, hsa-miR-150-5p, hsa-miR-302d-3p, hsa-miR-4280, hsa-miR-219a-1-3p, hsa-miR-4283, hsa-miR-183-3p, hsa-miR-556-5p, hsa-miR-6845-3p
